Relations of Homo sapiens BUD31 in MSigDB transcription factor motif sets, through Pathway Commons

BUD31 has its expression controlled by ATF4; CEBPA; CEBPB; CEBPD; CREB1; ELK1; ETS1; ETS2; HLF; HOXA9; JUN; LEF1; MAF; MEIS1; MYB; NFE2L1; TCF3; ZEB1.